D-galacturonate catabolic process
Pseudomonas aeruginosa PAO1, Gene Ontology annotations

The chemical reactions and pathways resulting in the breakdown of D-galacturonate, the D-enantiomer of galacturonate, the anion of galacturonic acid.

Identifier: GO:0019698
Synonyms: D-galacturonate breakdown; D-galacturonate catabolism; D-galacturonate degradation
Parent terms: is a monosaccharide catabolic process; is a D-galacturonate metabolic process; is a galacturonate catabolic process
Aspect: biological process
Evidence codes: IBA biological aspect of ancestor

Genes annotated directly (1):
- PA4636 (hypothetical protein): involved in, IBA
